Necrotizing Enterocolitis
Homo sapiens, miEAA, HMDD precursor

microRNAs (7):
hsa-mir-21, hsa-mir-451a, hsa-mir-4793, hsa-mir-31, hsa-mir-431, hsa-mir-203a, hsa-mir-1290
